Organism: Homo sapiens
Source: Harmonizome dataset Pathway Commons Protein-Protein Interactions
Set type: interacting protein
Association: protein-protein associations from low-throughput or high-throughput protein-protein interaction data
Measurement: association by data aggregation

Genes (2):
CDH3, CDH1

Set: MMP21
matrix metallopeptidase 21. This gene encodes a member of the matrix metalloproteinase family. Proteins in this family are involved in the breakdown of extracellular matrix for both normal physiological processes, such as embryonic development, reproduction, and tissue remodeling, and disease processes, such as asthma and tumor metastasis. The encoded protein may play an important role in embryogenesis, particularly in neuronal cells, as well as in lymphocyte development and survival. [provided by RefSeq, May 2013] (NCBI Entrez Gene Database, 118856)
Link: http://www.ncbi.nlm.nih.gov/gene/118856
